# lamina propria of bladder fundus

Organism: Mus musculus
Source: Alliance of Genome Resources curated wild-type expression
Aspect: anatomical structure

Genes expressed here (9):
- Axin2 (axin 2): (TS22, RNA in situ)
- Cops3 (COP9 signalosome subunit 3): (TS23, RNA in situ)
- Dcun1d3 (defective in cullin neddylation 1 domain containing 3): (TS23, RNA in situ)
- Dnmt1 (DNA methyltransferase 1): (TS23, RNA in situ); (TS22, RNA in situ)
- Kdm1a (lysine (K)-specific demethylase 1A): (TS22, RNA in situ)
- Ldb3 (LIM domain binding 3): (TS23, RNA in situ)
- Lims2 (LIM and senescent cell antigen like domains 2): (TS23, RNA in situ)
- Pknox1 (Pbx/knotted 1 homeobox): (TS23, RNA in situ)
- Trim8 (tripartite motif-containing 8): (TS23, RNA in situ)

Identifier: EMAPA:30102
Parent terms: part of lamina propria of bladder; part of bladder fundus
